Organism: Danio rerio
Source: FishEnrichr library GO Biological Process 2018
Set type: genes annotated to a Gene Ontology biological process

Genes (43):
acvr1l, bmp10, bmp15, bmp16, bmp2a, bmp2b, bmp4, bmp5, bmp6, bmp7a, bmp7b, bmp8a, bmpr1aa, bmpr1ab, bmpr1ba, bmpr1bb, bmpr2a, bmpr2b, ccn6, fcho1, gdf2, gdf3, gdf5, gdf6a, gdf6b,
gdf7, gdf9, hjv, inppl1a, lef1, LOC101885590, ndr1, ndr2, rgma, rgmb, rgmd, scube1, smad1, smad5, spaw, tdgf1, tob1a, tob1b

Gene set: cellular response to BMP stimulus (GO:0071773)
